resistance to chemicals: decreased (phenylacetic acid)
Nakaseomyces glabratus CBS 138, Candida Genome Database phenotype annotations

Parent terms: is a resistance to chemicals: decreased

Genes whose perturbation gives this phenotype (1):
- HOG1 (mitogen-activated protein kinase HOG1): null, haploid, classical genetics PMID:30112857
